Transcription factor: Nr1h3 (nuclear receptor subfamily 1, group H, member 3)
Organism: Mus musculus
Source: TFLink, small- and large-scale evidence (part 3 of 3)

Targets, continued:
Ypel5, Fabp4, Mast4, Huwe1, Trub1, Dusp11, Zfp84, Vcf1, Zfp599, Ccdc88c, Mctp1, Eif2ak2, Ddx17, Fchsd1, Tex264, Ptk6, Tm6sf2, Usp53, Slc30a5, Madd, Tagln2, Dusp5, Anapc13, Pigyl, Kansl1l,
Gfod1, Eif1, Zdhhc13, Ropn1l, Gnl1, Irf6, Cyp2b10, Timcc, Mgl2, Suclg1, Irf5, Tmod3, Hdlbp, Uggt2, Asb1, Tmem221, Cd44, Ap1m1, Celf2, Knop1, Mettl23, Alg9, Tsr1, Rpp30, Txnrd2,
Dusp18, Hrg, Myo10, Ubb, Ckap2l, Adam17, Dock1, Heg1, Oasl1, Nt5c, Cln5, Ssh2, Stap1, Emp3, Rhoa, Vps13b, Unc13a, Anapc4, H2bc9, Mrpl46, Dcaf10, Plcb4, Slc30a1, Bspry, Stxbp4,
Idh3g, Tlcd1, Ppm1f, Vars2, Phf5a, Chrm3, Mrpl16, Entpd7, Mknk2, Zfp335, Agxt2, Gspt1, Gtf2h1, Slc5a6, Repin1, Ccpg1, Rnf187, Bcl2a1d, Rasa1, Nlrp3, Sidt2, Csnk1g1, Tmed8, Higd1a, Aldoa,
Adgre5, Tcp1, Ltbp2, Sec31a, Daxx, Pkm, Kdm8, Arpc5, Rgs14, Usp8, Micall1, Srgap2, Depdc1b, Fam161b, Gstt3, Rcbtb1, Drg1, Zw10, Dab2, Nebl, Mtres1, Slc41a2, Apobec3, Slc75a1, Gm7008,
Catspere2, Il18, Abcg8, Lzic, 1700020L13Rik, Tnfsf18, Gpr160, Tbce, Tatdn1, Pdhx, Plekha1, Prokr1, Tlr6, Stap2, Dot1l, Gckr, Gm9949, Chtf18, Afdn, Smg9, Pa2g4, Arl11, Txndc5, Pik3c3, Slc30a6,
Trnau1ap, Ccng1, Cetn2, Zfp367, Ntn3, H3c1, Ppp6r3, Tmem161a, H2ac21, Mbd6, Rab11fip5, Socs2, Riok3, Abhd15, Tpr, Gprasp3, Rnf114, Hsbp1, Stom, Colgalt2, Kbtbd8, Pla2g4f, Hao1, Cnot10, Rfx7,
Scrn2, Casp2, Rcan3, Vps45, Eif4ebp2, Top3b, Ubiad1, Stk4, Il6, Tnfrsf26, Bahcc1, Uprt, Nmt2, Rassf2, Pfkfb1, Apoc1, Rufy1, Lipt1, Gps1, Smu1, Stx11, Spred1, Apoh, Pnpla6, G2e3,
Coq8a, P2ry1, Fabp1, Ciao2b, Gpr146, Gm16181, Cfl1, Crtc1, Atp6v1a, Eif2s3y, Klf9, Ttc39c, Kdm4d, Hyal1, Nadsyn1, Gbp5, Ntmt1, Hsp90aa1, Clec4g, Soat1, Ufsp1, Chd8, Rbpms2, Styxl1, Zfp948,
Prrc2a, Tmem156, Cyp2c29, Ccl12, Irf7, Rgs19, Khk, Abtb2, Znfx1, Msh6, Ddah1, Cd33, Pfkfb3, Hnrnpa0, Gtpbp2, Cpne7, Map4k2, Ifi204, Trappc6b, Tnpo1, Ube2l3, Rbm19, Sp110, Stt3a, Gtf3c4,
Sdsl, Kctd5, Gchfr, Dbnl, Rnd1, Oit3, Rbm47, Tmem131l, Vamp1, Galr3, Apoo, A630001G21Rik, Smc3, Atp9b, Fam111a, Naa25, Usp3, Pigc, Timp1, Ass1, Slc26a2, Rhobtb2, Furin, Gne, Taf1c,
Psmb3, Dcaf6, St3gal3, Hrh1, Rgl1, Eif4a1, Nfkb1, Tmem14a, Pikfyve, Gatc, Gstm1, Peli1, Ephb2, Islr2, Gtpbp10, Fbxo7, Bmp2k, Fam114a2, Fam227b, Zbtb14, Zfhx2, Golph3l, Rsrc2, Egfr, Rmnd5a,
Rnaset2b, Sco1, Inpp4a, Pf4, Abcb1b, Dync2li1, Sec14l2, Gsap, Gphr, B9d2, Mrpl12, Agbl5, Myl4, Slc39a13, Tpbg, Hyi, Pms1, Eif3h, Slc1a2, Mex3c, Usp35, Pde2a, Sephs1, Cmas, Acod1,
Lsm14b, Or51a10, Inpp1, Dok3, Dgcr8, Gyg1, Tmsb10, Tubgcp3, Cpsf4l, Il12a, Pcid2, Usp15, Med26, Rab3il1, Slc6a13, Surf4, Ccnc, Ing3, Arhgap29, Tpd52, Stard8, Mau2, Arf4, Ccdc154, Slc19a2,
Gabarapl1, Tipin, Wdr24, Fhip2a, Hmcn2, Zswim1, Bloc1s3, Nbeal2, Lcp2, Ccdc17, Cd84, Gxylt1, Ube2g1, Rab33b, Gramd1a, Parl, Ap1g1, Rrp9, Cask, Itga2b, Aven, Dnajc14, Orc4, Banp, Pgs1,
Cfap45, Plekha4, Otud1, Mamdc4, Akr1b10, Sart3, Otud6b, Uroc1, Ctrc, Zfp46, F7, Vcpip1, Frg2f1, Casp3, BC024978, Dbt, Plat, Clcn7, Oas1h, Lysmd1, 1700001O22Rik, Zfp263, Selenoi, Pdhb, Pdcd2,
Ptgs1, Arf6, Dipk2a, Fcgr3, Noct, Acaa2, Rpl26, Pex11g, Gpr85, Surf1, Wdr13, Styk1, Ilrun, Tmem38a, Kpna3, Sri, Il1rn, Tnfrsf1a, Hcar2, Vdac1, Tubb5, Nrbp1, Nuggc, Dpf3, Aebp2,
Llph, Abcg5, Ankrd24, Brms1, Albfm1, Mrpl32, Ugp2, Rreb1, Gadd45b, Zfp526, G6pdx, Fer1l6, Rsad1, Ints10, Scd4, Wasf1, Tpgs1, Smg8, Clec7a, Acad10, Tango6, Plin1, Adgrg1, Adprh, Msn,
H2ac10, Rpl7l1, Cdc5l, Or6n2, Dock9, Arid3b, Setd1a, Pcyt1a, Nol4l, Fstl3, Stimate, Alcam, Ighmbp2, Kin, Hykk, Capzb, Atpsckmt, Trak1, Sde2, Por, Fsip1, Dlat, Nmi, Pcmtd1, Smad3,
Rcan1, Hmg20b, Map3k21, Usp54, Riox1, Cnot6l, Myg1, 9930022D16Rik, Edf1, Ccna2, Numbl, Dnajb5, Pip4p1, Ppp1r10, Cdc42se2, Tcea1, Ncdn, Evi5, Tgif1, Polr3d, Crybb3, Btg1, Eif3i, P2ry6, Ccdc28b,
Wdr26, Patl1, Ndufaf3, Neu1, S100a13, Zfp1, Apbb3, Ppp2r1b, Btk, Gmppa, S1pr2, Napsa, Pdzk1, Srp68, Tbcel, Ip6k2, Hmgcs1, Mis12, Atp2c1, Pwp2, Elof1, Prelid1, Tmem273, BC034090, Ptafr,
Usp5, Ccdc85b, Ube2b, Apcs, Bcar3, Csde1, Trappc6a, Denr, Tm7sf3, Pars2, Dclre1a, Pex10, Hmgn3, Pbx3, Ndufb3, Glipr1, Zfp428, Rnpep, Ubn1, Ift56, Drap1, Cep44, Zfp568, Pet100, Pde8a,
Ramac, Rin2, Tnfrsf14, Slc1a5, Stkld1, Cep76, Tcf3, Hemk2, Yif1b, Tmem222, Umad1, Hirip3, Mbip, Frrs1, Aftph, Gm10961, Rpusd2, Fkbp5, Fam20c, Nfia, Eif3l, Vav1, Ldha, Arl5a, Cfhr1,
Inpp4b, Slc23a4, Vti1b, Ssc4d, Rcor1, Cap1, Bclaf1, Ilf3, Irf2bp1, Tmem161b, Zmat5, Ift46, Arrdc4, Senp7, Arl2, Trim30d, Dpp3, Mettl5, Fads1, Cdc42ep3, Sfi1, Fntb, Csgalnact2, Plag1, Bptf,
Mlycd, Ubr3, Pole4, Cgrrf1, Cuedc2, Med14, Qtrt2, Zfp523, Vegfa, E2f7, Dck, Rab35, Sgsm2, Mcts2, Zfp65, Aunip, Zfand4, Serhl, Slc25a47, Pitpnm1, Rbbp4, Pnrc1, Hacd2, Snx29, Abcc3,
Igsf5, Ttc21b, Nudt13, Rpl3, Hsf2bp, Nrg2, Syvn1, Atp8a1, Pbx2, Ppif, Bag6, Malt1, Nr1h4, Dnajc7, Etaa1, Trpv2, Tbcb, Gnat1, Eif4g1, Aktip, Metrnl, Ank1, Col22a1, Nxt2, Snx2,
Catip, Tnfaip6, Uimc1, Tfap4, Reep5, Xrn1, Lmbrd2, Ginm1, Fbxw7, Cpne5, Sapcd2, Ppp4c, Slc9a4, Klf3, Rnf34, Herc4, Eif2b2, Tpt1, Hexim1, Atp1a3, Lyplal1, Rapgef2, Cul4b, Ndufa10, C1qbp,
Rpap1, Abhd3, Fh1, Ift122, 2310057M21Rik, Gak, Ankrd37, Prss46, Fbxo4, Trim24, Tnfsf14, Eif3d, Bloc1s5, Smpdl3b, Bhlhe41, Catsperg1, Rac1, Hexb, Ptp4a1, Dnajc8, Fen1, Liph, Vps54, Stk38, Epb41l4b,
Dcstamp, Paqr3, Hnrnpm, Sh3glb1, Lurap1l, Nap1l4, Susd1, Plscr3, Zfp639, Mllt3, Fbp1, Lrmda, Cox5b, Ctdp1, Agbl3, Ccdc40, Grcc10, Pstpip2, Bbox1, Lctl, Spink10, Cdc42se1, Ipmk, Rnf2, Mpg,
Smc6, Zdhhc20, Ulbp1, Mrpl15, Cby1, Rps3a1, Nthl1, Rnf10, Sult1d1, Washc3, Papss1, Arhgef12, Mylip, Rps17, Polr3b, Jarid2, Higd2a, Psmd5, Tnfaip8, Mob4, Pih1d2, Ankrd40, Tmc8, Arhgap1, Rpl13,
Egf, Plekha3, Taf15, Oacyl, Gtpbp1, Nxn, Aqp8, Arf1, Icam2, Ip6k1, Copz1, Septin2, Nup205, Ptprs, Rprd1b, Sp140l1, Ltbr, Atp13a2, Ubl4a, Eif6, Acot4, Tmem138, Hsd17b7, Angptl3, Pdcl,
Cotl1, Layn, Mfap3l, Mafb, Pnpt1, Ier3, Ddx39a, Eif3a, Ppcs, Prdx6, Fuca2, Tent5c, Tacc1, Invs, Rad51ap1, Gimap6, Selenot, Phax, Dhrs1, Pola1, Kctd17, Fnip2, Hp1bp3, Milr1, Pomt1,
Top1mt, Cog3, Rap2c, Ythdf2, Gbf1, Tmem237, Retsat, Nln, Ankib1, Gm29394, B3gat3, Tex261, Abcc5, Nelfe, H2-M3, Epb41l1, Chka, Gm10717, Rfx2, Fosb, Intu, Edem2, Clec4a2, Znhit1, Usp22,
Tmed7, Acat3, Lrp11, Pdia5, Ranbp3, Iffo1, Rsph1, Mrps14, Irak1bp1, Srf, Lrig1, Bad, Rps7, Vipr2, Med1, Mrps18a, Gm14403, Limch1, Ss18, Slc30a3, Cct7, Iftap, Vsig10, Zhx1, Atad5,
Zfp868, Elp1, Lta4h, Mcrs1, Rnf141, Mtm1, Mri1, D17H6S53E, Riok2, Agpat5, Noazfp, Hnrnph1, Pgk1, Rbm43, Tnrc6c, Psmc2, Bzw2, Ralgapa2, Ubc, Spata2, Gpt, Lrriq3, Prcc, Rnf213, Pus3,
Czib, Gnai2, Thbs1, Cabcoco1, Otud7b, Rps23, Qtman, Bora, Kcnmb4, Zfp414, Ndufaf4, Ms4a6c, Pik3r3, Crtc3, Bhmt, Commd7, Atox1, Prss27, Afg1l, Cited2, Sac3d1, Bcl7c, Engase, Slco3a1, As3mt,
Ttr, Kdm7a, Eogt, Arap1, Tvp23a, Cdk15, Ttll1, Atp5me, Cenpc1, Or52b3, Nagk, Mrps17, Dock2, Zfr, Thoc7, Dusp2, Gca, Coro2a, Dennd6a, Mcph1, Traf4, Selplg, Dph2, Cd28, Rlbp1,
Ppp1r16a, Fads6, Jmjd6, Plcg1, Rara, Uck1, Cep250, Jagn1, Leprotl1, Ubox5, Akt2, Dclre1b, Cerkl, Saysd1, Cdkn2c, Stoml2, Il1rl2, Cd300c2, Guf1, Sun2, St13, Ndufs8, Tpp2, Ggct, Hsp90b1,
Usp14, Endov, Rnf7, Tns3, Lmf1, Rab1a, Ap2s1, Kdm4b, Lrig2, Tmem177, Usp18, Dnmt3a, Borcs8, Trmt10a, Hhat, Pip5k1c, Plec, Rrn3, Cyb5b, Tomt, Ndufc1, Mblac1, Phgr1, Lamtor1, Cd164,
Oaf, Lpin2, Pcnx4, St7l, Cfap119, Adh1, Mettl21a, Syk, Stag2, Zfp874a, Trim26, Klhl22, Trpm1, Galk1, Mef2a, Cdv3, Gm20403, Cyb561, Myef2, Pus7l, Treml4, Pld1, Il18bp, Phtf1, Wdtc1,
Tfb2m, Ell2, Washc1, Ganc, Eno4, Irf4, Vps28, Rpa1, Slc25a3, Aagab, Hgf, Zc3h6, Arl16, Gm12258, Qki, Gstz1, Plcxd2, Pecr, Cebpg, 2410137M14Rik, Ifrd1, Lpcat3, Dhrs3, Eif4enif1, Msr1,
Anks4b, Tmem106b, Zfp94, Ankhd1, Rad50, Gabarapl2, H2ac22, Net1, Phlpp1, Ecpas, Dap3, Zcwpw1, Slc39a14, Ercc8, Gse1, Psma6, Hsd17b2, Cystm1, Trim16, Bcl2l11, Mettl13, Dnajc13, Zfp518a, Pcsk9, Glrp1,
Bicdl1, Emc10, Adamts17, Csk, Zbtb20, Gmfg, Cdc14b, Slx1b, Rgs18, Rtl5, Phykpl, Tlr9, Rpl36a, Exosc5, Galc, Amdhd1, Clasp1, Sntb1, D16Ertd472e, Rnf4, Haus3, Ttc17, Relch, Phtf2, Idh2,
Csrp3, Acy1, Fnip1, Gm20521, Cyb5d1, Hlf, Txn2, Rdh10, Cep19, Atp6v0d2, Lnpk, Sfxn3, Selenow, Kifc2, Dop1a, Zfp36, Dipk1a, Ctps1, Phospho2, Bcl6, Hvcn1, Lrch3, Abl2, Sir2l1, Gm3625,
Sumf1, Bcl2a1c, Jtb, Inpp5k, Sh2d1b1, Trim3, Tmsb4x, Dnaaf11, Slc3a2, Ptger4, Fbxo21, Ndufb7, Upb1, Hrob, Nek8, Rbm14, Fdx1, Srd5a1, Spop, Snx13, Sbno1, Gck, Mtnd2, Dnali1, Cenpx,
Septin10, Tom1l2, Cbx5, Rfx1, Nucleolin, H2-K1, Cacybp, Med29, Yae1d1, Rb1, Abcb4, Cd37, Ciita, Slc27a2, Lcmt1, Kif18a, Rnf139, Fryl, Rbm12, Trem3, Gm10964, Snhg16, Gls, Dennd4a, Nudt2,
Srxn1, Spry4, Rnaset2a, Smim30, Eif3e, Rai14, Gtpbp6, Mia3, Sinhcaf, Ifngr2, Mmgt2, Ggnbp1, Tgds, Vdac2, Zfhx3, Scamp2, Cdc34, Sys1, Cd53, Gm20422, Armc7, Akt3, Rps6kb2, Eps15l1, Oxct1,
Necap2, Zfp369, Slc25a35, Sat1, Cabin1, Ddhd2, Sigmar1, Lap3, Fkbp14, Maneal, Bola2, Mphosph10, St6galnac6, Bmpr1a, Zc3h8, Pon3, Mt2, Ffar2, Gm20390, Tbc1d13, Pold2, Tnf, Erlin1, Acox2, Kank3,
Nfxl1, Becn1, Kdm4c, Itgal, Ptger2, Phyhd1, Mstn, Emc6, Niban2, Amot, Galnt1, Rpp25l, Il17rd, Mtus2, Pkib, Ube2r2, Vim, Irak2, Zfp398, Atp11a, Rab4b, Unc45a, Prkce, Eif2ak4, Nufip2,
Kcnn4, Alyref2, Taf11, Ap4b1, Disp2, Atp6v1g2, Stxbp6, Ptms, Snx4, Tcf7l2, Wdr1, Sqor, Clec2d, Fkbp7, Ogt, Dnajb2, Slc46a1, Brap, Ggps1, Ndufs5, Pla1a, Acox1, Rom1, Zfp1003, Rnasel,
Nudt12, AA474408, Dmpk, Zfand6, Ndufs4, Fam53c, Nkiras1, Adck5, Unc119, Mgme1, Clmp, Cfap97d1, Map4, Tubd1, Gabpb2, Gkn3, Slamf9, Eva1c, Cdc40, Kif19a, Tspan31, Snrpc, Mertk, Rigi, Arl6ip6,
Slc9a9, Nkapd1, Rps6ka3, Nme5, Mrpl36, Sf3a1, Ercc6, Gsta3, Surf2, Appl1, Napg, Fbxo45, Exosc8, Usp46, Dusp28, Atp10d, Telo2, Isg15, Tbc1d17, Flnb, Iqsec2, Nrep, Ruvbl2, Esco1, Lipg,
Igsf9, Lsm14a, Trrap, Pex11b, Opa1, Atp5f1b, Acer3, Actr10, Hspa5, Eml3, Irf9, Sucla2, Mafg, Szt2, Idh3b, Cpeb2, Ncmap, Iqcg, Ammecr1l, Dicer1, Rhog, Dmac2l, Erbb3, Cd276, Hs2st1,
Acot2, Qtgal, Tgtp2, Rbis, Fnd3c2, Ttc23, Bcas2, Polr2b, Slco5a1, Tmed10, Ifitm3, Bscl2, Chst11, Ndufb10, Fbxl9, H2-Eb1, Arrdc3, Rps20, Gm37988, Rad54l2, Arel1, Capn10, Zxdc, Slc26a6, Gsto1,
Etv6, Tlcd2, Mbnl1, Foxn3, Abraxas2, Hlx, Il12b, Mpzl1, Smg7, Rab13, Iba57, Zbtb11, Dnaaf5, Josd1, Timm8b, Zfp622, Dglucy, Akr1c6, Eloa, Birc6, Cdk7, Tada1, Galnt4, Mrpl45, Plau,
Dynll1, Zfp784, Mesd, Sec24c, Dnajc12, Ndufab1, Swap70, Tubgcp6, Pcnp, Cct6b, Iqgap1, Parp3, Cndp1, Haus8, Prepl, Rps12, Atg9a, Arhgef1, Osbpl6, Lrrc32, Tlr12, Rrs1, Insig1, BC029722, Kif13a,
Antkmt, Aif1, Vipas39, Cct5, Ergic1, Ankrd55, Fah, Aplp2, Pak1ip1, Baz1b, Cenps, Slc7a11, Klf8, Rpl23, Zfp637, Tmem192, Strn3, Fetub, Kpna6, Il22ra1, Stat6, Tlr3, Abcc6, Ralb, Eif2b3,
Rnf144b, Snapc1, Tomm70a, Med4, Gstt2, Txlng, Rngtt, Cdan1, Qrsl1, Wipi1, Ifi207, Mc5r, Slc4a1ap, Sdc1, Tmco6, Klk1b16, Cr1l, Mmp12, Gng5, Phc2, Ric1, Hdgfl2, Sec22b, Tmem79, Axdnd1,
Xdh, Nnmt, Ppp1r8, Defb42, Spata13, Trpc4ap, Rap1gap, Cep290, Cd46, Dock4, Rbm4, Srms, Arid1b, Cdk5, Wdr25, Nrdc, Ncln, Zeb2, Psd4, Fbxo32, Ca9, Snapc5, Slc35g1, Cenpv, Sar1b,
Pemt, Phxr4, Exph5, Psmd7, H2-T22, Dhx16, Stat5a, Zfp12, Cnot6, Pde5a, Degs1, Vezf1, Fdft1, Gbp10, Odad3, Ms4a4a, Setd6, Xrn2, Dnah6, Hadha, Sphk2, Marchf3, Ubqln4, Pyroxd1, Suox,
Ino80b, Nudcd2, Pcdh7, Ppm1b, Chmp1a, Hsd17b10, Gcc1, Foxd2, Clec12a, Phf13, Ube3c, Dusp16, Fnta, Ascc1, Ilf2, Sumo3, Igfbp1, Cdca7, Akap7, Parp10, Ppm1l, Xrcc1, Chmp6, Asgr2, Lmo2,
Htr2b, Pigz, Dlec1, Trafd1, Plekhm3, Tmem63a, Tlr13, Zfp90, Rhoq, Icosl, Schip1, Plin3, Timm21, Mtmr3, Ikbip, Taf12, Pik3cd, Capn5, Zfand3, Gramd1c, Ndufa11, Zfp758, Vwa5a, Pdp1, Tpi1,
Slc39a4, Efr3a, Dock10, Cst3, Cd59a, Gnb2, Fbxo24, Ppme1, Slc25a38, Cnnm2, Tnrc6b, Nle1, Atg10, Gin1, Alyref, Trim59, Fam124b, Zfp444, Selenop, Ergic2, Ippk, Tra2b, Cryl1, H2ax, Tbx3,
Mbtps1, Lsm11, Zfp426, Zgpat, Ccdc136, Cyld, Lat2, 1700056E22Rik, Cdkl3, Ssr1, Ugt2b1, Pip5k1a, Rps27, Tmem100, Lck, Pex5, Sema4c, Tab3, Ahcyl1, Matcap1, Cyp51, Mark3, Rab22a, Akr1c19, Sgk1,
Lrtm1, Zfp953, Tbc1d32, Efcab9, Birc3, Hnrnpa2b1, Alkbh8, Trim12a, Abcb10, Nod2, Aldh16a1, Lims1, Zcchc14, Slc31a2, Slc25a20, Sult6b2, Ankra2, Sirt2, Tnfaip8l1, Fhip1b, Gigyf2, Irgm2, Mrpl10, Tob1, Slc22a5,
Zfp174, Adam11, Dhx40, Rps18, Glmn, Helb, Nprl2, Dtx4, Zfp229, Nmral1, Rita1, Dop1b, Paip2b, Mrpl21, Got1, Cast, Slc38a6, Ptpn1, Nfe2l2, Gm49486, Cplane1, Pde4d, Lrp1, Armc8, Mical2,
Sft2d2, Cdk2, Heca, Rorc, Ppp1r37, Aicda, Gfm2, Mrpl40, Crls1, Mpo, Phb2, Zswim6, Nhlrc2, Lars2, Cib2, Hs6st1, Suv39h2, Snhg11, G3bp1, Aph1a, Tubgcp2, Zfp7, Coq2, Pus10, Prkag2,
Prpf40a, Tbc1d9b, Ccnl1, Zkscan17, Letm1, Smarcc2, Cyp2c50, Slc39a8, Enthd1, Cfap97, Sec22a, Smpdl3a, Tor2a, Frs3, Sod2, Rfc4, Prdx5, Ube2s, Unc93b1, Ccdc51, Mettl6, Alas1, Rogdi, Ppp1r15a, Klhl18,
Elf4, Usb1, Mrps33, Ndrg1, Capn15, Ace, Myh10, Tsnax, Rpl18, Srpk2, Acot1, Uba7, Itpr1, Gm12185, Pvr, Thap7, Rassf8, Arfgap2, Ifi209, Fmn1, Adgrg5, Bola1, Fam169b, Stam, Ccdc68,
Mmut, Efna1, Aspa, H2ac7, Nat9, Nusap1, Senp3, Xylb, Zfp513, Gbp7, Cltc, Hmbox1, Strip2, Saxo2, Atrx, Dennd2c, Bbs5, Dhx57, Rab2a, Kctd6, Stub1, Pole3, Pkmyt1, Zfp974, Map3k10,
Mefv, Gbp11, Fam234a, Tlr4, Rpl15, Dcph1, Accs, Gramd2b, Dtwd2, Trim6, Myl12a, H2bc21, Dcaf1, Psmd12, Palb2, Lrrc75a, Nnat, Chfr, Anxa2, Nfam1, Arrb2, Stk40, Rbpms, Rnase4, Tpm1,
Pdia4, Nucb2, Dmxl2, Pdss2, Cnnm3, Pgghg, Enkur, Ksr1, Osbpl8, Ankzf1, Gm10645, Slc22a7, Npm1, Tanc2, Gopc, Qdpr, Actr1b, Sergef, Tbl2, Usp39, Asl, Rpl7, Ankrd26, Aarsd1, Mrpl22,
Ankrd10, Sp2, Hnrnpf, Hdac6, Uba3, Tmem154, Ngrn, Rsl24d1, Slc2a1, Ubl3, Snx15, Eef2k, Lix1l, Kat5, Cpne1, Naa15, Enpep, Mrpl9, Uhmk1, Mpnd, Wdr47, Upf1, Fgf20, Akap8, Braf,
Ino80c, Lcorl, Pabpn1, Pnisr, Cyp7b1, Fbxw2, Eef2, Pimreg, Abhd5, Top3a, Cracdl, Isca2, Tbc1d9, Tomm40, Sf3b1, Emd, Cables2, Atp8b5, Tmed4, Eea1, Sbf2, Coa8, Dpf2, Hoxb13, Gm10309,
Or5v1, Tubg1, Abca4, Desi2, Farp2, Yipf6, Slc25a4, Vps39, Hspb8, Ppt2, Ddx56, Faah, Spi1, Lnx2, Bsg, Ubap1, Isca1, Dpagt1, Kdm5c, Iqsec1, Sema6c, Rundc1, Bhlhe40, Sfr1, Etfdh,
Eci2, Pcdhgb5, Suds3, Zfp687, Ercc4, Zfp975, Ociad1, Rgn, Yars2, Trio, Terf2, Rpl28, Cct3, Zmym2, Tmem147, Sars2, Use1, Zfyve19, Ccdc85c, Psd3, Capza1, Topbp1, Nelfb, 4933406P04Rik, Cstf2t,
Coa5, Rab11fip1, Homer1, Nup107, Rnf151, Swt1, Slco2b1, Arhgap15, Rpain, Ehd1, Taldo1, Gys2, Ppard, Bloc1s6, Btf3, Prpf6, Pafah1b2, Exoc8, Gm42957, Slc35b1, Dnaaf19, Irf2, Sec24d, Ankrd16, Sp1,
Igtp, Tbccd1, Cpeb3, Nabp1, Get1, Als2cl, Ppp1r15b, Tent5a, Sec23a, Ikzf4, Grn, Mcts1, Laptm4b, Mocos, Eif2s2, Rab3b, Ercc2, Dsg2, Gm20715, Mutyh, Cmtm3, Gm44503, Zfp800, Ube2t, Gtf3c3,
Nfrkb, Ubxn2a, Arhgef2, Tmem168, Mfsd1, Traf3ip3, Uba5, Stt3b, H2-DMb1, Bckdhb, Gas2l3, Ccdc66, Mpv17l2, Ro60, Ces1d, Zfp709, Gm29094, Ptrh2, Pilrb2, Ndc80, Tnfrsf21, Acat2, Bag1, Acad8, Cenpa,
Sars1, Cox5b-ps, Rnmt, Elp4, Slc7a7, Paics, Ttll5, Trmt61a, Tatdn3, Arl5c, Tmt1a, Kyat1, Nherf2, Coasy, Tapt1, Drc8, Timm13, Guk1, Cers2, Il4ra, Csf2rb, Foxp2, Eps8, Maml1, Anp32a,
Xxylt1, Zbtb26, Zmym1, Tzmp1, Gtf2h3, Ppp2r5c, 3110070M22Rik, Tbc1d8b, Tfg, Gpr180, Polg2, Depdc7, Arl4a, Clcf1, Aamp, Rexo4, Commd4, Cndp2, Zbtb32, Ctbp1, Prlr, Cd86, Elmod2, H2ac23, Dapk3,
Myadm, Zfp740, Zfp24, Ifi47, Aldh1l1, Pask, Rpp14, Slc25a42, Rasa4, Bysl, Mapk14, Klf2, Lgals1, Atp6v1f, Zkscan14, Pnp2, Rab11fip3, Gm6658, P3h2, Mybpc1, Med16, Pitrm1, Pard3, Sdf2, Src,
Tnfaip8l2, Atf7, Tfpi2, Pter, Cdca8, Vps72, Mppe1, Serpinb2, Mia2, Zfp712, Dnase1l1, Tmem141, Neurl3, Gnl2, Il7r, P2ry12, Rcor3, Or8b43, Map4k4, Hipk4, Arfgef2, Gfod2, Pheta1, Naa38, 1810049J17Rik,
Il21r, Entpd1, Gm10160, Cep295, Slc25a27, Homez, Arhgef17, Sdhc, Zfp668, Kbtbd3, Itgb1bp1, Fbxo8, Cttnbp2nl, Rpn2, Fbxw5, Kank2, Pm20d1, Akr1e1, Dcaf12, Peds1, Ska1, Jmjd1c, Csad, Abhd12, Cramp1,
Fam117b, Abhd6, Morc3, Pld2, P2rx6, Dcaf8, Zkscan5, Exd1, Prkar2a, Dppa3, Rbsn, Arl1, Tex9, Gtf3c1, Cyp20a1, Stim1, Nxf1, Ptgr1, Nudt5, Amhr2, Srr, Bdp1, Dhx36, Tor1aip1, Ttk,
Itfg2, Mbd4, Acbd3, Pop7, Ash2l, Acot7, A930033H14Rik, Vps37c, Slitrk3, Eps15, Fam98a, Zfp366, Sugp1, Scd2, Gpkow, Slc25a32, Ezr, Troap, Abraxas1, Dusp6, Tbc1d8, Psmb6, Azin1, Dnai2, Dnai7,
Derl2, Tardbp, Elapor2, Il6ra, Nudt9, Fus, Oxsr1, Senp1, Rps8, Phf14, Mfn1, 9430015G10Rik, Ndufs1, Clcn6, Hnrnph3, Pip5kl1, Kantr, Brox, Nanp, Mdm2, Itgb3bp, Tmem120a, Commd9, Tmcc3, Atp8b1,
Klhdc10, Cnot9, Dhcr24, Eif3j1, Tpk1, Zfp111, H1f1, Abcc2, Pogz, Chd3, Ppp3cb, Lrrc10b, N4bp2l2, Nr1d1, Gid4, Msto1, Tomm34, Stambpl1, Wdpcp, Ctsd, Mettl3, Zmiz1, Cyfip1, Ing4, Kat6a,
Qsox1, Fam43a, Tas2r113, Btbd8, Klhl3, Top1, Inafm2, Fkbp11, Alg14, Commd6, Ilk, Dnajb11, Klkb1, Optn, Fbxl14, Ostf1, Cdc14a, Thoc6, Gm20661, Dna2, Hmgcr, Nutm1, Serpinb8, Cxxc1, Isg20l2,
Ifi203, Tmem259, Ca8, Parp2, Was, Elk1, Dgat1, Vipr1, Hey2, Ddx19a, Tet2, Mtmr4, Dhx30, Ftsj1, Eva1a, Fbxl12, Cdc27, 9130008F23Rik, Rilpl2, Supt5, H2ac18, Panx1, Bop1, Ap3s1, Tyw3,
Cnot4, Apaf1, Zc3h13, Retreg2, Abca6, Stk11, Idnk, Hspd1, Fam50a, Bnip3l, Sclt1, Fbxw11, Pdpn, H3c2, Ssmem1, Caml, Ebag9, Tmem164, Dhdh, Nono, Rnf38, Cfap44, St3gal4, Casc3, Myo1h,
Chchd5, Mrps6, Dll1, Psmg1, Ccdc162, Slc20a1, Myl6b, Epsti1, Uqcc5, Prpf31, Rnf40, Scyl2, Kdm3b, Mpi, Polk, Cbr3, Ppm1k, Mrtfb, Wsb2, Ssx2ip, Sec11a, Pipox, Rras, Cfap221, Rplp2,
Epb41l2, Arl6ip1, Ubash3b, Lpp, Garnl3, Krr1, Itch, Psmd1, Cox20, Qpctl, Mtmr7, Ecd, Myc, Nr1i3, Tmub2, C8b, Ppp1r1c, Sec61a2, Slc67a2, Wdr3, Ndufaf5, Leng8, Slc38a2, Chid1, Map3k3,
Rps6, Nr1h3, Pwwp2a, Mrpl42, Akap1, Rcc2, Rmc1, Flot2, Pafah1b3, Il27, Camta1, 9430069I07Rik, Acmsd, Nol10, Dmwd, Pigg, Uevld, Gk, Drc3, Zfp830, Pmf1, Six1, Trappc12, Fgf21, Pet117,
Clybl, Arhgap4, Ube2m, Zfp189, Frmd8, Rangap1, Pde4dip, Zfp354c, Bach2, Gm5468, Elmo1, Gm2a, 2310061I04Rik, Mthfd1, Fanci, B3glct, Pgap6, Slc68a1, Izumo4, Coq8b, Med28, Ranbp9, Esrra, Mtrex, Calcoco1,
Ddx24, Calm2, Tigd5, Zer1, Dnajb4, Rnft1, Igsf6, Fbxo2, Rbx1, Crygn, Ccnl2, Mapkapk3, Hsdl2, Usf1, Ggta1, Acsl3, Large1, Khdrbs1, Eif4b, Afg3l2, Znhit6, Zcchc4, Zfp689, Emc7, Serf2,
Zfp512, Srsf7, Zbtb37, Etfrf1, Fasn, Pold3, Cd274, Ccdc90b, Hbp1, Stx18, Sesn2, Gipc1, Vps13d, Dad1, Arpp19, Peli3, Nsl1, Cnot2, Lrrcc1, Prpsap2, 1810010H24Rik, Pidd1, Slc18a1, Mon1b, Chaf1b,
Dhx8, Rpl37, Ebi3, Mroh7, Arv1, Nrbf2, Ints5, Vps35l, Pde9a, Mapre1, Ece2, Mapk8, Ms4a7, Tank, Txnrd1, Cnst, Cd68, Wbp1, Sepsecs, Tex10, Cdc7, Epas1, Atg4d, Hps3, Pqbp1,
Ccrl2, Mtmr2, Asb3, Supt16, Asap1, Gatad2b, Homer3, Mapkap1, Triqk, Jag1, Slk, Pex19, Canx, Ambra1, Rnf152, Wars2, Rabl2, Fastkd1, Magohb, Tlcd3a, Dmac2, Spef1l, Cct8, Zbtb1, Gar1,
Col6a3, Avl9, Rad54b, Ppp1r3c, B230307C23Rik, Arpc5l, Kifbp, Ubap2, Slc35a2, Fis1, Serpinb12, Cnr2, Casp7, Rpp38, Wfs1, Faap20, Sdhaf4, Mast2, Rdh16f1, Cacnb4, Notch1, Nop14, Ccdc169, Dcaf4, Snrnp200,
Il1r2, Anp32e, 2810408A11Rik, Polr3c, Lgals9, Lgals3bp, Camk2d, Hoxa7, Htra4, Mtln, Mprip, Pla2g15, Ehbp1l1, Usp9x, Dhx29, Il2rg, Agl, Slc11a2, Fastkd3, Ly75, Itga6, Ubac1, Oxa1l, Tsnaxip1, Rapgef1,
Mmab, Vmn1r74, Mtif2, Hikeshi, Ca13, Pdcd11, Slc35f5, Dut, Frg1, Zkscan4, Cog4, Cenpn, Cdcp1, Ndufb4, Nos2, Tmem101, Hmgxb4, Naaa, Mthfr, Gns, Haus5, Sipa1l1, Hes1, Frmd6, Agpat3,
Cdin1, Pfdn2, Sik3, Atad1, Klf7, Limk1, Proc, Sec11c, Nt5c3, Hmox1, Kiaa0100, Odf2, Cdkn1a, Gabarap, Rab15, Tfdp2, Gstcd, Fpgt, Mif4gd, H2ac11, Tufm, Pjvk, Zfp395, Plxna1, Zbtb7b,
Hipk2, Nectin3, Kif5c, Atp5f1d, Ccnb2, Dok2, Gnb3, Cdk12, Txndc9, Ermap, Vcam1, Tma16, Bag3, Slc7a6os, Or51r1, Lyrm9, Bsn, Cdc20, Lsp1, Ikbkg, Mapre2, Deaf1, Nup155, D3Ertd751e, Orc2,
Hemgn, Avpi1, Szrd1, Mroh8, Psma5, Dhcr7, Lhfpl2, Zfp329, Flrt2, Lamtor2, Ampd2, Aadat, Foxa2, Gramd4, Fos, Extl2, Slc22a14, Cdkl2, Tada2b, Coxfa4, Commd1b, H2aj, Sdad1, Dok1, Smim13,
Sh3tc1, Nmbr, Rps29, Ugt2b34, Sdhb, Ndufa12, Phka2, Ube2g2, Dcps, Cd59b, Pigb, Xrcc3, Ormdl3, H2ac25, Dync2i1, Fcrla, Ip6k3, Wipf1, Arhgap18, Ifi30, Utp15, Far1, A1cf, Txndc15, Utp14b,
Scarb2, Bckdk, Arg1, Lrwd1, Zmynd12, Nr4a3, Nucks1, Gm10699, Lin7c, Tpm3, Cat, Washc2, Trmu, Tbc1d1, Pkia, Cyp2d40, Abitram, Lonrf1, Taf3, Spc24, Cdc42ep2, Ambp, Rdh7, Ifi27, Inpp5f,
Knl1, Atf3, Atr, Cdhr5, Smpd3, Mims1, H13, Kremen1, Serpina3f, Kcnq3, Mettl25, Ccar2, Cst7, Dctn5, Aph1b, Vps35, Eif3k, Frmd4a, Dynlt4, Nup42, Zbtb25, Mettl2, Tcea2, Calm3, Ppp1r9b,
Psmb8, Nphp3, Slc66a1, Stx7, Vat1, Sulf2, Samd15, Entrep3, Arl8a, Slc15a3, Iffo2, Zfp212, Wdr81, Il4, Sema4d, Acss2, Cnot8, Tasl2, Zfp608, Plaur, Atm, Psmd8, Tpra1, Flvcr1, Lrp5,
Decr1, Zmym3, Mrps2, Mrtfa, Cdkl1, Ulk2, Plcb2, Prorp, Ypel2, Stx5a, Mpc2, Ube2v2, Rcn1, Lrch1, Cpsf2, Fcna, Tal1, Rtn4rl1, Rfesd, Cdr2, Mthfsd, Arhgap39, Tmem14c, Rnf135, Clec4a1,
Tomm7, Amn1, Orai3, Izumo1, Kctd2, Mcemp1, Zfp385a, Mllt6, Hgh1, Picalm, Dctn2, Cert1, Syncrip, Trim12c, Thbs4, Maml2, Ppt1, Zfp346, Cyb5r1, Agap1, Pgm2, Ube2u, Parvb, Rac3, Cbx8,
Hdac11, Mgst1, Spsb1, Lrrc49, Decr2, Cox18, Nek4, Syngr2, Egr1, Gpn1, Fbxo47, Nup85, Desi1, Tob2, Prkci, Smarcad1, Srp9, Zfp160, Prmt5, Rsph3a, Bpnt2, Pam, Stpg1, Prdm1, Pradc1,
Cpn2, Ndufc2, Necab1, Fads2, Adi1, Zfp655, Zzz3, Spp1, Ube2j2, Zfp128, Brpf1, Ube2k, Ech1, Junb, Ccdc157, Emc1, Mgst3, Ylpm1, Fgd3, Mast3, Ckap2, Nes, Rpl5, Nucb1, Mrpl28,
P2ry14, Zdhhc6, 3300002I08Rik, Klk9, Tor1a, Psme2, Pfkp, Tpm2, Srebf1, Abhd16a, Matk, Ppm1g, Dido1, Mctp2, Ppara, Shq1, Eef1akmt3, Sgcb, Gngt2, 2310022A10Rik, Cyp39a1, Dyrk3, Zfat, Mrps16, Mettl17,
Ppat, Arhgap22, Osbpl3, Brd4, Mcfd2, Kdm1a, Tmem243, Mtx1, Tmem140, Tedc1, Abcb6, Snapc3, Zfas1, Prkx, Ctr9, Il16, Arhgef11, Gmeb1, Cdipt, Kctd13, Mrpl50, Supv3l1, Os9, Ptpdc1, Tmem43,
Rhbdd1, Mrpl48, Manba, Fgd6, Ndufa3, Nkapl, Csnk1g3, Aloxe3, Gna13, Thoc3, Aifm2, Spag9, Mettl4, Entpd5, Ifnar1, Tprkb, Tsen2, Krt80, Tnfsf8, Pinx1, Rexo1, Gm11146, Adgrg6, Wdr74, Tmtc2,
Clint1, Nufip1, Mapkapk2, Uap1l1, Rcor2, Mlkl, Trip11, Jpt1, Vtn, Pdcd10, Hnrnpa3, Psen1, Tmem169, Ipo5, Litaf, Tox4, Chchd1, Cyth2, Man1b1, Lipe, B4galnt1, Socs3, Hdc, Zfp609, Nme7,
Kdm2b, Itpkc, Pelo, Clu, Dym, Cpox, Sox4, Mcm8, Cd48, C1qa, Ubac2, Shc4, Dpp9, Hyal2, Hint2, Nfyc, Cfap299, Creld1, Txndc16, Trim47, Mapkbp1, Srrm3, Trmt6, Haus2, Ubap2l,
Slfn8, Spring1, Abhd17b, Sh3gl1, Zfp429, Taf1b, Scoc, Cyp2c39, Ptgr2, Saa4, Whamm, Wdr4, Cyp4f16, Kif14, Ccm2, Primpol, Aasdhppt, Arhgap19, Malsu1, Rnf43, Rapgefl1, Zfp472, Fan1, Atp6v1h, Cbll1,
Etv3, Sacm1l, Fnbp4, Tmem218, Mcm7, Cnot7, Txnl1, Dnmt1, Slc16a1, Dnpep, Tm9sf4, Ppil6, Sfxn5, Cd40, Uso1, Ak2, Gatad2a, Trappc14, Iqck, Zfp593, Slc25a17, Mtnap1, Ergic3, Acbd4, Sertad1,
Gpr18, Dpm2, Wdr7, Ankrd27, Fdxacb1, Acad11, Zfp938, Eif2b5, Cyb5a, Cand1, Usp49, Capn1, Hgd, Timm9, Tbk1, Ciapin1, Katnip, Hgsnat, Map2k7, Abcb1a, Oas2, Ifrd2, Zfp91, Rassf4, Ubfd1,
Rpl34, Parp16, Itgb5, Zc3h11a, Bcl6b, Zfp933, Smim8, Emc3, Bin2, Klhdc8b, Tor1aip2, Slc60a1, Tmem109, Dync2h1, Upp2, Mgat2, Abcd2, Med8, Acbd6, H2-DMa, Ncbp1, Atp5f1c, Slc16a5, Fabp12, Rpl9,
Timm17b, Slc6a8, Syt3, Cwf19l2, C2cd5, Gm8369, Ccnk, Lmna, Siglece, Mbtd1, Bud31, Hyal3, Ccni, Gpnmb, Mrpl23, Kpna2, Amd1, Spg11, Mfap1b, Zmat1, Psmc5, Cyp2u1, Smyd4, Wipi2, Atp6v0d1,
Dusp23, Rc3h2, Ahcy, Med27, Slc10a1, Klrk1, Cstf3, Sfxn1, Specc1, Bpifc, Cuta, Brms1l, Snx7, Zfpm1, Fam187b, Larp7, Fam53b, Ptpa, Lin54, Tctn1, Fbxw10, Gstm6, Slc33a2, Mtmr14, Acad12,
Mrpl51, Smarcd2, Ctsa, Zscan22, Gm11992, Klk1b11, Nol8, Atp7b, Gpaa1, Calu, Nup54, Ubald2, Dclk1, Gcnt1, Fam72a, Snx11, Ccl9, Tstd1, Cdc25a, Akr1b1, D8Ertd738e, Ngef, Ybx3, Rragc, Ttll11,
Aatk, Btn1a1, Gtf2h5, Ehhadh, Hfe, Osbpl1a, Fkbp3, Elovl1, Uspl1, Tubgcp4, Palld, Nectin2, Usp1, Stab1, Pus1, Raver1, Nanos2, Gtf3c6, Spp2, Aco1, Tshz1, Srl, Sap30bp, Rabep2, Atp8b2,
Ppp1r7, Ptpn5, Serpina1b, Cenpo, Plekhb2, Phip, Tas2r4, Dlgap4, 4930535I16Rik, Mmp8, Rcc1, Zbtb44, Abca8b, Kcnmb3, Rbm4b, Fgf2, Wsb1, Ankrd13a, Snx8, Abcg2, Rbbp6, Capns1, Gnl3, Nsun6, E2f4,
Gprc5c, Ogg1, Rps6ka1, Adgrg2, Clec4a3, Rela, Coro1c, Cilk1, Sh3bp4, 1810024B03Rik, Ctbp2, Gramd1b, Echdc1, Mtg2, Ncaph, Slc22a1, Ewsr1, Snx1, Havcr2, Morf4l2, Lfng, Btnl9, Eef1e1, Nomo1, Wdfy2
